Organism: Mus musculus
Source: miEAA, GO Annotations indirect mature

microRNAs (6):
- mmu-miR-181a-5p
- mmu-miR-19b-3p
- mmu-miR-301b-3p
- mmu-miR-34b-5p
- mmu-miR-362-5p
- mmu-miR-9-5p

microRNA set: sesquiterpenoid metabolic process (GO:0006714)
